Gene group: Glucagon receptor family
Species: Homo sapiens
Database: HGNC gene groups
Description: References: PMID:12529935.
Identifier: HGNC group 269
Parent terms: subgroup of G protein-coupled receptors, Class B secretin-like

Members (6):
- GCGR (glucagon receptor)
- GHRHR (growth hormone releasing hormone receptor)
- GIPR (gastric inhibitory polypeptide receptor)
- GLP1R (glucagon like peptide 1 receptor)
- GLP2R (glucagon like peptide 2 receptor)
- SCTR (secretin receptor)
